# FOXN1 (forkhead box N1)

Organism: Homo sapiens
Source: ChEA3 tissue library, ovary
Content: genes co-expressed with the factor in samples of this tissue

Co-expressed genes (300):
MBL3P, DHRS7C, AP001425.14, BRD9P1, AL590763.5, GALP, NECAP1P2, SAP18P3, ADAM20P3, RP11-323K10.1, HMGB1P17, OR4D5, OR7E26P, RP11-758H6.1, RPSAP68, OR4A43P, ACTG1P23, RP11-391J13.1, RP11-485B17.10, MLECP1, H3P38, IGHV3-75, RP6-127F18.2, SSR1P2, RP11-400G3.3,
CTD-2593A12.3, RP11-504E21.1, THAP12P4, MAPRE1P1, OR4A7P, RP11-560B16.5, HNRNPKP1, EI24P3, RP11-487I5.4, ASS1P5, RP11-210K20.6, MTHFD2P7, CCKAR, RP11-216N21.1, TCEAL5, OR7E35P, RP11-25J3.2, HNRNPLP1, RP11-1167A19.6, MTATP6P4, OR56A7P, CTD-2315A10.2, CTC-490E21.13, AC005307.3, RP11-430G17.1,
CTD-2299E8.1, RP11-187E13.3, RP11-420O16.2, API5P1, MAGEE2, RP11-794C22.2, DDX11L8, SMIM2, RP11-383G6.4, CNPY1, RP11-777B9.1, IGHV1OR16-2, MIPEPP1, AC005040.3, HMGB3P11, RP11-608O8.2, RP11-440D17.2, MAGEB10, IGKV1D-42, RP11-629F19.1, RP11-546B8.3, AC241377.1, PEBP4, RP11-465I4.3, HTR5BP,
RP3-486D24.1, CHRM1, OR3A3, OPRPN, HNRNPA1P28, RP11-345E19.2, SPACA5, KRT18P55, CFAP65, XRCC6P2, HMGB3P22, RP11-737O24.3, SIGLECL1, OR7A3P, RP11-318K12.1, SEPTIN12, RCBTB2P1, FAAP24, RGSL1, RP11-314N2.2, ARHGAP23P1, SNX18P7, RPS4XP14, TCERG1L, IQUB,
RP11-1003J3.1, RP1-13D10.2, RP11-497J7.4, ACTG1P4, CHRM5, AC007237.2, RP11-306I1.1, MDGA2, NIPSNAP3B, NBPF22P, MTCO3P16, RP11-257K9.8, GAPDHP24, PRAMEF18, PGBD4P2, RLN3, SIGLEC9, TRAV10, KRT16P1, SUCLA2P2, ROPN1B, INCA1, NHLH1, SLC44A3, RP11-624D20.1,
RPL12P6, MISFA, FAM149B1P1, RP3-391O22.3, PKD1L3, RP11-2I17.1, CSAG2, VN1R21P, MKRN3, RP11-123C21.2, WDR93, RP11-277J24.1, RP11-346I3.2, CDH9, RUNDC3A, RP3-406C18.2, CLEC1B, AKIP1, OR7E59P, PRAMEF1, TEX26, RP11-65N13.6, SLC10A2, KCNS2, UPP2,
MYL6P4, MOXD2P, ST13P11, RP4-701O16.5, MUC22, KRT18P54, RP11-631M21.7, DBIL5P2, RPL3L, CACNA1I, SRRM4, TAC1, HNRNPA1P40, FAM231B, RP11-147B8.4, RPL36AP48, PLA2G1B, PROX1, UGT3A1, SRRM5, RPL3P8, TTLL2, GXYLT1P3, GXYLT1P4, RP11-350G24.2,
POLR2J2, RP11-775J23.2, RGS14, GPR42, UGT1A11P, RELCH, CICP9, BRCC3P1, GOLGA6L22, KCNH7, RP11-224O19.4, LRRC14B, RP11-212D19.5, PPP1R17, RP11-106J23.1, CSAG3, NOX5, AC079753.5, AC074141.3, FNBP1P1, TXLNG, OR3B1P, TTLL13, ACTL11P, RP11-15G8.1,
CPA1, FABP7, KANK3, RP11-122L4.2, POTED, CCDC77, KRT18P14, SPATA4, RPSAP41, RP11-452D2.2, CEACAM7, RPA4, GDNF, BRSK1, LY9, SCRG1, HCRTR2, PLAC8L1, KLRK1, SERPINA12, DPRX, RP11-177A2.5, DDO, RP11-381O7.3, GCSAM,
RP11-192M23.1, ERHP1, INSC, TSTD3P, GAPDHP58, AC004980.10, TAS2R13, RPL7P28, ASB4, PRSS1, CDRT15P5, TMEM191C, RBMX2P5, CERS3, RP11-32B5.1, RABL2B, RP11-334L9.1, LLNLR-285B5.1, RP11-153I24.5, RP11-780M14.1, INSL4, KRT18P17, RP11-398A8.1, OR1AB1P, ADRA2B,
RP11-4K3__A.3, CTB-23I7.3, POM121L4P, CASP14, DDX11L16, GNG7, CTD-2349B8.1, CCDC148, IQCF3, ANKRD62, FTHL17, SLC17A1, RP11-697E2.6, RP11-231P20.6, CNN2P12, AC073135.8, CICP6, TNFRSF10A, PRR5, KMT5AP1, KCNH1, ZNF578, ANKRD60, TEP1, GUSBP8,
PSD, AC022153.1, AC026150.6, RP11-325P15.1, LZTFL1, LAT, LRTM2, KLC4, ARHGAP15, MKRN4P, SVIL2P, PRDM14, KIZ, SLC35F5, ADCY2, RP11-24B13.2, RAB6D, EXD2, SNX29P2, ANP32BP1, RP11-484L7.1, DYNC1I2, BNIP3P41, RP11-454F8.2, ST6GALNAC3
